Phenotype: mating response: increased
Species: Candida albicans SC5314
Database: Candida Genome Database phenotype annotations
Description: The interaction between organisms leading to mating.

Genes whose perturbation gives this phenotype (1):
- CST5 (Cst5p): overexpression, heterozygous diploid, classical genetics, alpha pheromone response assay PMID:21249169
